Organism: Canis lupus familiaris
Source: Gene Ontology annotations
Aspect: molecular function
Evidence codes: IEA electronic annotation

Genes annotated directly: enables, IEA (19):
- MID2 (midline 2)
- UBASH3B (ubiquitin associated and SH3 domain containing B)
- MEN1 (menin 1)
- TRPV1 (transient receptor potential cation channel subfamily V member 1)
- SNCA (synuclein alpha)
- APTX (aprataxin)
- DPYS (dihydropyrimidinase)
- CBX4 (chromobox 4)
- GPRIN1 (G protein regulated inducer of neurite outgrowth 1)
- LRP11 (LDL receptor related protein 11)
- THRAP3 (thyroid hormone receptor associated protein 3)
- PKD2 (polycystin 2, transient receptor potential cation channel)
- PIN1 (peptidylprolyl cis/trans isomerase, NIMA-interacting 1)
- ARR3 (arrestin 3)
- MID1 (midline 1)
- BBS1 (Bardet-Biedl syndrome 1)
- TOX3 (TOX high mobility group box family member 3)
- MTOR (mechanistic target of rapamycin kinase)
- RRAGA (Ras related GTP binding A)

Further genes annotated to more specific terms (44):
- SH2D3C (SH2 domain containing 3C)
- VAV1 (vav guanine nucleotide exchange factor 1)
- A0A8I3NGQ0
- PTPN3 (protein tyrosine phosphatase non-receptor type 3)
- YWHAE (tyrosine 3-monooxygenase/tryptophan 5-monooxygenase activation protein epsilon)
- RASA1 (RAS p21 protein activator 1)
- PLCG2 (phospholipase C gamma 2)
- LEO1 (LEO1 homolog, Paf1/RNA polymerase II complex component)
- SHE (Src homology 2 domain containing E)
- MAPK1 (mitogen-activated protein kinase 1)
- PCIF1 (phosphorylated CTD interacting factor 1)
- LDLRAP1 (low density lipoprotein receptor adaptor protein 1)
- SHB (SH2 domain containing adaptor protein B)
- ABL1 (ABL proto-oncogene 1, non-receptor tyrosine kinase)
- BCAR3 (BCAR3 adaptor protein, NSP family member)
- SCAF4 (SR-related CTD associated factor 4)
- CBLB (Cbl proto-oncogene B)
- SHC3 (SHC adaptor protein 3)
- SHD (Src homology 2 domain containing transforming protein D)
- GRAP (GRB2 related adaptor protein)
- LCK (LCK proto-oncogene, Src family tyrosine kinase)
- IRS1 (insulin receptor substrate 1)
- SCAF8 (SR-related CTD associated factor 8)
- ZAP70 (zeta chain of T cell receptor associated protein kinase 70)
- CRKL (CRK like proto-oncogene, adaptor protein)
- LOC100856339 (phosphatidylinositol 3-kinase regulatory subunit gamma)
- RTF1 (RTF1 homolog, Paf1/RNA polymerase II complex component)
- SAMSN1 (SAM domain, SH3 domain and nuclear localization signals 1)
- NCK2 (NCK adaptor protein 2)
- SOCS3 (suppressor of cytokine signaling 3)
- A0A8I3MVQ9
- SYK (spleen associated tyrosine kinase)
- FGR (FGR proto-oncogene, Src family tyrosine kinase)
- SHF (Src homology 2 domain containing F)
- PTPN6 (protein tyrosine phosphatase non-receptor type 6)
- SH2D3A (SH2 domain containing 3A)
- NEDD4 (NEDD4 E3 ubiquitin protein ligase)
- CBL (Cbl proto-oncogene)
- CBLC (Cbl proto-oncogene C)
- GRAP2 (GRB2 related adaptor protein 2)
- VAV2 (vav guanine nucleotide exchange factor 2)
- PIK3R2 (phosphoinositide-3-kinase regulatory subunit 2)
- HCK (HCK proto-oncogene, Src family tyrosine kinase)
- FBXW7 (F-box and WD repeat domain containing 7)

GO term: phosphoprotein binding
Binding to a phosphorylated protein.
Identifier: GO:0051219
Synonyms: phosphorylated protein binding
Parent terms: is a protein binding
Child terms with annotated genes: protein phosphorylated amino acid binding (45)
